Organism: Homo sapiens
Source: miEAA, miRTarBase mature

microRNAs (2):
- hsa-let-7e-5p
- hsa-miR-30c-2-3p

microRNA set: FDPS
